Regulon: bZIP3 binding targets (part 1 of 2)
Species: Arabidopsis thaliana
Database: Plant Cistrome DAP-seq (O'Malley et al. 2016)
Family: bZIP
Product: basic leucine-zipper 3
GEO sample: GSM1925797
Assay: DAP-seq on native, methylated leaf genomic DNA
Peaks: 8295
Target rule: peak summit from 1,000 bp upstream to 200 bp downstream of the gene start

Genes with a peak near their start (3449):
AT5G07740, AT2G01900, AT4G35130, CO, AT3G51470, RAD23C, RCA, AT2G21040, KRP6, AT1G42480, AT2G41080, NAC069, GAMMA-VPE, AT1G15140, SK21, AT5G47400, GIF3, AT3G13040, WRKY51, AT5G21222, AT1G80230, AT3G32905, LHT7, AT1G30320, AT1G55265,
AT1G53560, AT2G39782, FAD6, AT2G20784, AT4G29960, AT5G19860, CYCD1;1, DAA1, AT2G37195, NPY3, AT1G69890, AT2G39851, AT4G01671, AT5G12940, WRKY28, AT5G54760, AT5G59990, AT4G09432, ALMT1, PAP16, AT5G41060, AT2G03300, AT1G15170, MEB2, WRKY8,
EXO70H3, AT3G01590, AT4G30060, AT4G29600, AT3G59200, AT3G12320, PEX11D, MAPKKK14, AT1G28530, IAA7, AT4G13530, AT4G01810, APL3, PRK, HAI1, AT4G31310, AT4G12432, AT1G28280, LUP2, AT3G18950, HSFA3, ARD4, MBD4, Tic22-III, AT2G42950,
AT5G61530, AT5G55508, AT1G32910, KLCR2, AT5G18910, DWF5, SDH2-3, GIP1, AT5G16990, GR1, AT3G47010, AT4G01925, AT5G18320, AT2G33630, AT3G22250, AT5G64490, AT3G43110, RPC14, SDR5, ABF3, AT1G11960, AT5G66480, HA11, AT1G11930, AT3G51190,
COR413-PM2, ARF19, FER3, AT3G22670, TPR2, AT2G33250, AT5G67455, AT1G19970, AT5G17670, VPS46.2, FAR8, Lhca5, ABCF2, FAP1, BZIP25, CLUB, AT5G46670, XLG2, LON2, AT4G39130, IPP1, AT5G42570, AT1G03520, RH20, AT3G46630,
AT5G46380, GSTU22, AT2G43018, AT4G08868, ORP1C, AT5G63500, EMB1135, SEN1, XTH9, AT3G07940, AT2G45730, AT1G67400, AT1G79630, ALDH3I1, AT2G23120, CSN5B, HSC70-1, SQE6, UVR3, AT5G15430, A/N-InvA, PHO2, AT5G05200, AT3G62988, AT1G48120,
AT4G39050, NS1, AT1G63420, AT1G18773, AT4G29590, AT1G50450, GLYI7, ERF12, AT1G79520, AT1G73580, FBS1, SCO1, AT1G78250, AT5G64780, AT5G66520, AT5G11090, AT1G20940, AT3G20340, AT5G19300, AT2G31800, AT3G30460, AT3G53668, AT1G27930, AT3G24780, AT5G54860,
AT2G42860, SLK2, EP3, TTG2, AT3G14870, WOX5, AT1G23040, AT3G09550, LPPepsilon1, RVE2, HAB1, AT5G36210, AT3G50850, CAF1b, AT1G09520, AT2G39400, AT1G78150, NTL8, RALFL21, AT2G04850, RPD1, AT1G14940, AT3G61260, SIP4, AT2G37140,
AT2G30810, UGT75B1, AT2G20400, FER2, AHG1, AT1G26270, PnsL2, AT5G10990, ISU1, RAB28, AT1G30630, AT2G45910, RHL2, AT3G17530, LACS8, AT2G47960, AT5G10740, RPN12b, TRFL7, RAB1A, THH1, AT1G52320, AT1G75730, AT1G04985, AT2G41760,
AT2G46308, GH9A3, AT2G40120, TAT7, DUF6, AT5G07170, AT3G13740, AT2G27090, AT1G62870, AT5G17660, EM1, AT5G04270, AT5G35380, AT4G10500, AT5G42440, AT3G12390, RAB18, AT4G18590, AT2G48000, AT5G53270, FRO3, COR413IM1, FOP1, AT3G07350, AT5G50175,
AT1G75490, ERD10, AT5G57650, MAN7, AT4G23620, GulLO5, AT5G13140, AT1G53163, AT5G67020, AT3G19070, BIP2, SARA1A, HAT2, TBL27, MYB105, AT2G39865, AT5G14990, AT5G02811, GB1, AK-HSDH I, AT3G53390, GAUT6, AT1G64050, PSAH2, PHB1,
AT4G18940, AT5G64220, AT4G26310, EXLA1, AT1G52325, AT2G23890, GAPCP-2, RBL, UKL3, AT2G22088, SOL1, AT4G19095, AT2G03810, AT4G16550, AT1G73875, FDH, GRP2B, AT3G11180, AT1G26690, KUP3, AT5G08630, AT5G18850, AT3G02960, AT4G13245, AT1G73020,
AT4G38401, AT4G37380, PDIL2-2, AT4G05497, CSD1, AGL71, AT1G16290, AT3G29033, scpl25, AT5G51530, PPD1, ENODL7, AT1G74290, AT3G16990, MEE18, AT2G26380, AT2G36140, AT1G47970, GRP2, TET13, AT4G11355, UMAMIT2, AT1G70960, AAH, AT3G62260,
EMF1, AT1G79529, PDC2, AT5G42680, AT1G73050, AT5G55660, PUB9, BRU6, AT4G32750, PHT4;2, AT5G18340, AT1G26790, AT5G45745, AT1G67785, UMAMIT9, COL2, FLS1, AT5G37910, AT1G76050, AT1G52990, PAM68, AT4G29610, AT2G43320, AT3G51990, AT5G59080,
IAA30, PFK2, AT1G15320, AT5G44590, ALDH2C4, GUT1, NAC086, AT3G02320, LSU3, NRAMP4, AT5G52960, CHY1, NFD4, AT2G20780, AT3G02640, AT4G27530, KICP-02, AT1G70480, AT1G12070, AT4G03340, AT5G23470, AT5G52420, GAMT1, AT1G07870, AT5G05220,
AT2G46787, AT4G35850, AT5G24690, NAC062, AT2G36200, AT1G55590, AT3G24190, ABCB21, AT4G00990, AT1G63860, WNK3, AT5G49555, AT1G06002, AT2G47720, CCD8, CRF1, AT3G24517, ATOEP16-2, RLP22, RPS15AD, AT1G05785, AT1G50732, AT5G16470, PHB5, MIR825,
AT5G10400, MEE65, Hsp70-2, KNU, AT5G40670, AT2G04190, BZIP60, AT2G28730, KNAT4, KT5, AT5G01350, PMEPCRF, EDA4, AT1G19140, AT2G37478, AT4G19130, UKL5, AT5G61820, AT5G15853, AT2G36630, AT2G24020, EXLA2, GPT, AT3G23080, CAX7,
BUB3.1, AT1G29310, AUG6, AT4G10940, DIN10, MPK5, HEME2, AT1G09460, AT1G05520, SUC5, AT3G22970, MTP11, SPD1, AT3G20170, AT4G09060, AT2G41190, AT1G34040, AT2G30700, CYCT1;2, AT5G39090, AT3G13130, AT5G47380, AT4G24204, AT3G52110, AT2G01422,
PYRB, AGP2, SIRANBP, AT3G55605, AT3G25233, ATATH8, AT1G08210, AT1G27420, AT2G03250, AT3G19035, AT2G05765, AT2G29780, AGD8, TMAC2, AT1G78280, smB, AT5G49320, UGT72E2, AT5G55045, AT2G39390, NAC3, AT3G45955, AT5G48655, TH1, AT5G17380,
AT3G16280, AT4G20700, HHP3, AT1G75170, AT3G62060, NQR, DPD1, AT4G32670, AT3G61930, HTA8, PSI-P, MTHSC70-2, PYL7, SNOR37-2, AT3G56600, YSL5, THI1, AT1G28540, AT1G52415, ftsh10, AT1G22850, AT5G54540, AT5G50360, AT3G28590, AT1G31150,
IAA33, AT3G51000, HIT3, AT3G25160, DUF4, AT1G69570, AT1G53340, IREG3, EXLA3, UGT72E3, AT1G07820, AT1G06010, AT5G40945, SQP1, AT5G24600, AT5G01881, AT4G32030, AT3G25880, AT1G49850, AT5G58100, AT1G78995, AT3G46720, PSBP-1, DREB2B, AT1G60200,
AT3G50651, PSBP-2, AT3G06590, AT1G21950, AT4G16745, AT1G20816, AT5G22450, AT3G10415, AT3G51540, AT1G30690, AT1G70420, PORB, TRS120, AT1G10020, NAC046, AT4G06701, FED A, AT1G15150, PnsB1, AT5G50136, ZIF1, bZIP, AT3G48515, AT1G11880, BAG1,
RDM1, AT4G09850, AT2G45720, CRU2, FBW2, BOA, AT4G08073, SKP2B, AT2G41090, AT3G16117, AT1G64010, PAP24, HMGB4, AT2G15695, AT3G05600, AT4G00810, AT3G14380, ANNAT1, AT2G34950, UGT84A1, MRL1, AT1G02020, RPS2, AT1G27990, AT4G24920,
HIS1-3, LBD41, AT1G15810, AT2G05430, AT5G55180, AT4G00090, AT4G21310, AT2G23200, AT3G61960, AT1G13470, AT5G02570, AT4G01865, AtMT4b, AT2G32220, AT1G52343, AT1G32880, AT1G51210, AT3G54360, CYSA, AT3G02340, AT5G67010, AT1G73885, RDR1, CaS, AT3G23700,
AT5G40660, BHLH92, ATK3, AT1G04990, AT3G06840, NF-YB5, ABCA12, AT5G45660, NHX3, AT1G29060, AT1G08040, GH9A1, ZR3, SDH2-1, CRN, AT5G53440, VPS54, AT5G50140, SNRK2.7, AT2G25530, AT5G65370, AT3G62110, NAC004, AT2G40350, AT1G69210,
AT5G25080, AT5G49280, SAG20, AT2G23171, AT1G61790, AT5G21940, AT5G66790, AT5G17040, AT1G24420, AT1G64600, WRKY47, AT5G35631, DREB2C, AT1G24510, AT3G57060, AT5G27760, ABCG1, ATAF1, AT2G44730, SULA, IDH-V, AT2G46995, AT2G15950, AT1G02660, AT1G48750,
AT3G52060, TTL4, AT5G43550, MYB3R-3, CRR3, AT5G18920, AT3G02645, ADK, AT2G40860, AT5G06220, CESA1, AT2G06908, NAD-ME2, LCR49, AT4G31510, AT4G23490, DJ1A, AT3G14595, ACD2, MT2B, AT3G56750, AT1G03290, XTH7, LTO1, AT5G27460,
IAA11, cycp3;1, AOX2, AT3G63340, AT5G51980, AT5G44060, EMB975, AT1G34630, AT4G39985, AT5G24990, KCO5, SYP41, KUP5, AT2G19790, AT1G12130, AT2G41870, AT4G30630, TRFL3, AT3G55570, AT1G25550, SIP2;1, AT5G47190, AT4G36600, NIMIN1, AT5G22280,
iqd32, AT5G51110, AT5G47920, ORG1, PYR4, AT5G50230, IDD1, RTNLB13, AT4G09630, AT5G16120, AT4G03450, CRT1a, AT1G09812, TPL, AT3G07480, BRCA2B, GolS3, OFP3, AT2G22241, LSF1, AT1G34340, AT5G17460, AT1G25300, AT1G48860, AT3G28430,
AT5G67410, AT2G31580, AT2G20250, AT2G18090, AT2G19210, AT4G14622, AT4G13400, SEC, PP2CG1, AT2G47390, AT1G44000, ATS1, ACR12, AT4G26480, NET2C, AT3G03180, LTI65, AT2G31940, AT5G66340, RSZ21, ZKT, AT3G15251, cPT9, TDP1, AT2G28690,
AT1G20100, AT1G07030, AT2G04865, AT2G39270, AT1G80550, AT4G36245, EXL3, AT5G23890, MTM1, SAC8, AT2G29810, AT5G63300, BIM2, ARPC3, AT5G47420, AT4G38410, AT5G16210, AT1G08890, ABCG34, UTR3, TZP, AT1G04320, BAM4, GAUT4, CIPK22,
PSAK, VAB1, ASG3, AT2G28720, SIEL, ALF4, AT2G17880, AT3G55940, AT4G14270, MCM8, AT3G24612, AT4G33560, AT1G22930, SBT4.13, eIF4E3, SCPL7, Lhca6, AT1G76290, AT3G61420, AT1G52615, AT3G09490, LPPgamma, AT5G48320, CPA, AT3G42150,
ETG1, AT2G48130, AIR12, AT2G24550, UPL7, AGO1, AT4G18920, AT5G57345, AT4G37480, AT4G32330, AT4G33420, AT4G21930, AT1G54200, ENODL2, AT5G63290, MAF4, AT2G01580, AGT2, AT1G07590, WIP2, AT2G38600, AT5G18630, FdC2, AT5G11700, AT5G49560,
AT2G35820, AT1G11970, AT5G52990, AT1G79150, CLPP5, AT2G24130, PLAT2, AT5G51340, AT5G56040, AT2G27420, DRT112, A/N-InvB, AT1G12451, CYP81D4, NF-YB3, BIP1, AT3G31910, MSL4, AT1G48840, MIR420, CSY3, AT3G60200, AT3G11560, AT1G20970, AT3G56330,
PRA8, SBTI1.1, AT2G25890, AT1G77780, AT3G48810, AT3G54440, PRR3, AT5G18470, AT4G15660, AT4G29440, AT1G27330, ATLP-1, AT5G14690, AT3G11800, ACHT5, AT4G18335, AT5G05965, YUC8, HDG12, ATSDI1, AT2G15555, TIN1, AT1G73130, AT3G56320, PSB28,
AT2G39260, AT3G05685, AT1G20225, AT1G20110, AT1G45688, AT4G26095, COR413-PM1, SRF2, PGP1, UCP3, AFH1, AT1G23830, AT3G63290, IPT1, CAC1, AT5G60630, AT5G04090, AT1G78140, AT1G74770, PSRP5, AT2G38820, HA3, RBCS3B, SAMTL, VAMP725,
GAPCP-1, AT3G20015, ABCB28, AT1G48830, RLP31, AT1G54095, AT2G32320, AT4G39795, HY2, VAT1, AT5G45740, AT1G77370, PEX22, TIM10, AT5G24580, NUDX25, APS2, GPAT7, AT2G38610, ARLA1C, AT2G48030, CYTC-2, AT3G03440, COR47, AT3G12385,
AT5G42290, AT1G75590, AT3G45540, AT2G47640, AT2G22080, AT3G53650, AT5G05250, AT4G21926, AT1G70950, MYBR1, TET14, UNE5, Cpn60beta3, AT5G01070, SPDS1, AT1G74400, AT2G36632, SmD3, AT2G29590, AT5G22794, CNX1, AT4G39952, bHLH39, AT1G76600, AT5G10340,
AT4G10970, ACYB-2, GDPD5, AT1G18770, UNE18, AT5G10410, AT1G15970, SRS, AT1G63200, RMA1, AT2G22880, GSTF6, AT1G56220, HB-7, AT4G00695, ALB3, PPI2, SUO, AT5G23280, AT3G27250, OPT3, AT1G64065, AT5G49540, AT3G56350, AT5G21125,
AT3G08960, AT5G03285, FTSH8, BAK1, HMGB6, CKS, MSH7, DNF, PRA1.E, AT1G19230, AT1G20030, AT5G16375, PFA-DSP3, AT2G40600, AT1G80530, AT2G46290, AT4G02005, AT2G43550, OLEO1, ROH1, LBD39, BGLU29, AT3G28770, PEX12, AT5G49138,
bHLH38, AT3G22968, FIB, WNK4, AT5G11560, AT3G08790, AT2G43240, AT3G29240, AT1G77480, EBF1, AT1G21940, AT5G40340, CYP71B34, RABA2c, NPSN11, BAG7, SWP, RABA4B, AT5G57100, TPPH, TT12, MIR408, CPL3, PRA1.B3, AT4G01860,
AT4G40065, AT1G76920, NRAMP3, AT1G20070, AT2G46120, AT1G53935, AT3G14880, AT3G59765, AT5G02090, SKIP16, AT3G24614, ZIFL2, AT4G39925, AT3G44950, AT3G02400, TAS3, RPA70C, DOF4.7, AT1G67365, AT4G18080, EDR2, AT5G01420, AT3G07260, GSL10, AT2G27940,
PIL6, AT5G45790, CHX20, CCD7, AT3G48830, AT3G27360, AT1G70280, AT5G29210, AT5G46874, AT3G05425, NAC076, AT1G52590, ANT1, AT4G29000, NET3A, DAL1, AT3G15357, AT2G46170, AT3G15440, LHY, ATB' BETA, AT3G09120, UTR1, AT1G64580, AT1G49680,
AT5G15500, YLMG2, TOC1, AT2G21780, AT3G11415, AT3G58450, AT2G37980, AT5G39000, AT2G37660, AT5G10770, AT1G28395, CRF4, AT5G33390, AT4G30250, AT2G30766, THIC, AT4G14620, EDA6, XRCC2, AT5G08770, AT2G16890, CYP71A15, AT1G12570, AT3G25400, UGE1,
AT3G50910, SDIR1, TLP-3, AT4G39700, AT4G38810, AT1G09480, PSAN, AT1G74840, AT2G39280, FHY1, AT3G02420, AT1G16740, AT2G25430, SPHK1, LBD31, AT5G03830, AT5G38520, ATH13, BGLU44, SBP1, GAMMA CAL1, AT3G50790, AT3G02030, BOR5, BCE2,
AT3G48510, AT1G30430, NF-YA1, ABCB27, AT2G14510, SKIP6, AT1G27000, PRR7, AT1G33612, AT1G80610, AT1G49870, AT3G54500, AT5G02650, AT1G61780, TGA3, AT5G66270, XRCC4, AT1G51400, AT2G45590, DWA3, UGT85A3, AT1G16790, AT2G44300, MIR158a, AT3G19870,
AT4G18255, AT3G49440, AT5G15180, AT5G51540, AT5G01075, PRN, AOX1A, ROPGEF6, LHCA1, MSRB1, MIR417, POP2, AT3G45740, AT5G59960, AT3G17500, CYCB2;3, PLSP1, GH3.1, PGAZAT, BUG22, MS5, AT1G06000, AT1G65720, PAA2, AT5G61520,
AT3G56920, AT1G64470, IBR5, AT1G64130, AT2G17295, AT3G50650, PI4K GAMMA 4, AT5G27238, AT2G42220, AT1G67360, AT1G68526, AT1G64385, GLYI4, GLN1;5, AT2G38465, UMAMIT20, AT4G11560, AT3G15280, ATTRX4, AT4G20080, AT3G57460, XID, AT3G59470, RIBA3, DTA4,
SHV3, SAH7, SRG3, AT3G05858, c-NAD-MDH1, AT1G68875, AT5G58400, NUDT16, AT2G28480, AT3G53850, AT4G35360, AT1G62333, AT3G42148, NEK6, AT5G18390, AT1G71350, AT5G39581, AT4G33550, AT2G01023, EPS1, AT3G12210, AT4G26450, AT4G34630, Hrd1B, AGT3,
AT5G13100, ENODL11, AT3G49310, CBF2, AT1G79420, AMY3, CLT1, CSP3, DBP1, NPL41, LHCB2.2, MKP2, AT3G15640, MES8, ATERDJ3A, AT5G50460, CPI1, AT4G18230, AT4G17280, AT5G16200, AT5G58090, CTF18, AT3G32896, MC4, ATCSA-1,
NAP7, AT5G17390, AT1G22110, AT2G46630, AT2G25330, RLP14, AT4G38060, MEE62, AT4G09110, EMB2453, AT1G05805, RPL12-A, DIN4, AT5G24940, SQS1, MIR159a, AT1G47980, AT2G36670, AT3G18360, AT4G35720, ZW9, AT3G60690, LEA14, GRF3, AT5G44860,
AT1G64020, AT2G17960, AT4G27720, AT3G09140, AT5G19110, AT1G21975, AT1G52800, AT4G32080, MUR3, AT3G14160, BT2, AT4G02370, AT4G12370, AT1G01670, ECP63, AT3G29720, AT5G20190, ABIL1, AT1G19880, AT1G32710, MLP-300B, AT3G07150, AT1G74370, KIN2, ARA-2,
AT3G03620, APR2, AT2G01010, AT4G00085, AFP3, AT4G01130, IMK2, AT4G11940, HTB11, GBF3, SHOC1, AT1G52855, RABA1c, AT1G02700, CRU3, STP14, PERK14, SIR, ARL, AIF1, AT1G64618, AAE7, ERD14, MYB12, AT1G64120,
APPR6, HSA32, AT2G46535, 4CL2, TAF8, AT4G27290, AT5G56190, AT1G11480, AT5G04920, GSTU7, NTMC2T2.1, AT4G01880, AT5G05370, UBQ10, AT5G16460, AT1G73390, AT3G25240, AT2G39950, AT1G29560, ZFHD1, AT5G15175, AT4G05523, AT3G54460, AT3G53470, BCAT-2,
AT4G38700, AT3G24929, BHLH100, AT1G76878, AT5G44310, AT5G15948, GSTF8, AT5G38780, HOG1, AT5G18590, AT2G31790, WRKY2, AT3G49796, AT5G25070, AT1G33970, AT1G07210, AT3G52070, AT4G32285, AT4G32105, CIP1, MAF3, AT2G18876, AT1G05340, AT1G77770, CAT2,
AT5G12236, HAI3, AT2G17920, AT3G56370, AT5G19120, AT5G18190, CRSH, AT1G78230, AT1G68650, RPL23AA, AT2G21960, AT1G30640, AT1G10090, RH1, AT2G36261, AT4G27840, BRXL4, AT1G21510, AT2G22155, PSB27, AT2G01275, AT4G19080, RABA2b, GBSS1, PAO2,
BTS, AT5G51010, AT3G13525, ABCC5, GA3OX2, AT2G19310, TBL19, NADP-ME4, AT1G77250, MSL2, AT2G38905, AT1G24130, AT4G27980, AT2G01080, AT1G74929, AT2G34990, AT4G28870, AT3G05450, AT5G55580, MYB61, AT5G57080, OCT3, AT4G32050, GAT1_2.1, AT3G53402,
CBL, PMAT1, AT4G16500, CLE27, AT3G03100, PDIL1-3, AT2G21300, ALPHA-VPE, AT5G14470, TRX-M4, AT2G44660, CW9, AT1G75600, AT5G63700, TRP1, AT1G71710, FBH3, AT1G24530, AT2G34450, AT1G76185, AT1G12630, AT1G13820, AT3G07470, RABA2D, SWI1,
AT3G15670, AAE17, AT3G05390, AT2G41750, PARC6, AT2G37780, AT3G18560, AT4G30500, CPSRP54, AT4G33700, AT2G31585, AT1G33102, EDA8, AT4G03150, AT4G03827, AT2G29770, AT5G56100, AT3G62990, LTPG1, XIK, TIL, PGM, AT1G24580, AT3G22770, YSL6,
PP2-A15, PRA1.F4, EIF2, AT1G31270, AT5G16980, AT2G46520, AT5G24155, SWEET14, AT1G01830, SIP1, AT5G17262, PSBX, AT4G23420, MIR172b, IRX14-L, AT2G29430, AT1G53620, AAE14, AT1G11380, SDC, AT2G46550, AT2G43390, STV1, CYP72A15, NdhL,
GBF1, AT3G13700, AT5G01200, AT5G66660, AT5G39240, DEAR2, AT1G47400, CIPK9, AT3G15520, AT5G67140, AT4G17718, SRF3, AT1G13640, AT5G09800, PSBTN, AT2G38840, AT2G38740, SPPA, AT5G54970, SDF2, AT4G09620, AT3G17365, LHB1B1, AT5G40860, AOC3,
HIRA, AT1G70780, AT5G66800, AT5G63640, AT3G09480, AT5G67460, BBX27, EER4, STY17, CDF2, MIR867, AT1G19210, AT1G73560, AT2G36580, EPC1, AT3G01860, AT2G09970, MAPKKK18, AT5G10070, AT5G57785, AT5G04460, ABCC13, AFP2, ERF8, AT1G65870,
AT5G25280, AT3G02330, ETFQO, EMB2763, AT2G23118, AT3G58980, AT2G39870, AT3G62710, EME1B, AT1G55365, CLH1, FH6, AT4G00040, AT4G29630, CBF4, AT5G01030, AT2G24360, scpl1, AT3G05400, AT3G46904, PSAL, AT3G20300, MCA2, AT5G05360, AT4G38940,
ROC5, AT5G66810, UGT71C4, AtS40-3, CS26, AT1G33610, AT1G52680, AT4G09647, AT5G52430, CYP97B3, AT1G22830, hemb2, AGL21, AT5G58160, AT3G25727, AT3G12685, BOR4, NAC032, AT3G53400, PUB19, AT2G42560, AT5G01260, AT3G14700, ABCF1, AT1G30660,
CYCP2;1, AT1G69470, AT1G62270, PPa2, AT1G18460, PSB29, ARO2, PDAT, ERF15, REN1, WRKY54, ATECP31, AT3G51360, CNX7, UGP1, LHCB2.3, CAMBP25, AT1G80555, AT4G36700, AT1G20230, AT5G59680, AT5G24710, RPE, LTP3, HUB2,
AT4G15470, AT3G06780, AT3G45310, HEME1, GAUT7, AT5G60700, AT5G59140, AT3G24180, AT3G62120, AT3G06670, AT1G33590, AT4G24100, COL5, MAPKKK16, AT4G25660, AT1G73920, AT5G06970, ENODL9, AT4G14315, SEC61 BETA, HAOX1, AGL41, AT2G18540, DGK1, AT1G73120,
AT4G34730, AT1G77810, AT2G39980, IPK1, AT5G47550, AT5G10730, AT1G78070, AT2G39320, SUC1, AT1G72820, AT2G18360, AT3G56140, ABI5, MYB117, AT3G46020, AT1G63290, AT2G02410, UGT78D3, ftsh9, ABCI19, NRPA1, AT5G63380, PSAH-1, ATXRCC1, AT2G37880,
AT5G63190, AT4G11910, ALDH6B2, PDV1, AT3G19400, AT3G54366, AT2G23790, AT5G65440, AT3G49830, TGG3, AT5G51000, LPA3, H2AXA, AT5G09940, BAP2, NAC047, TAPX, DSI-1VOC, AT5G38200, AT1G75770, XK-2, AT2G28390, AT3G27025, AT1G52790, EOL1,
AT2G47950, AT4G18580, WNK6, AT2G21290, AT3G21371, MBF1C, U2AF35B, AT3G14340, ETC1, POD1, AT3G50895, PEI1, AT4G15120, LHCB5, BBX32, AT1G18940, SIB1, AT1G25422, TOM3, AT4G12360, ACO2, OXS2, AT5G14980, AT4G19380, CALS5
